Organism: Mus musculus
Source: MSigDB 2026.2.Mm, Mammalian Phenotype Ontology

Members (7):
- Msgn1 (mesogenin 1)
- Tcof1 (treacle ribosome biogenesis factor 1)
- Fkbp8 (FK506 binding protein 8)
- Uncx (UNC homeobox)
- Slk (STE20-like kinase)
- Pax3 (paired box 3)
- Mycn (Mycn proto-oncogene, bHLH transcription factor)

Gene list: MP_DISORGANIZED_DORSAL_ROOT_GANGLION
loss of segmentation pattern of dorsal root ganglia or loss of regular spacing between the ganglia
Exact source: MP:0000962
